Lymphohistiocytosis
Homo sapiens, Enrichr library DisGeNET

Set type: genes associated with a disease
Resource: https://www.disgenet.org

Genes (10):
- CSF2 (colony stimulating factor 2)
- PTPRC (protein tyrosine phosphatase receptor type C)
- IL2 (interleukin 2)
- LAMC2 (laminin subunit gamma 2)
- CXCL9 (C-X-C motif chemokine ligand 9)
- STX11 (syntaxin 11)
- UNC13D (unc-13 homolog D)
- PRF1 (perforin 1)
- IFNG (interferon gamma)
- STXBP2 (syntaxin binding protein 2)
